Organism: Homo sapiens
Source: DisGeNET, all sources
Class: Disease or Syndrome

Score below 0.1, mostly text-mined (8):
- AQP4 (aquaporin 4)
- MOG (myelin oligodendrocyte glycoprotein)
- ENTPD1 (ectonucleoside triphosphate diphosphohydrolase 1)
- IFNB1 (interferon beta 1)
- IL2RA (interleukin 2 receptor subunit alpha)
- IL17A (interleukin 17A)
- KLK6 (kallikrein related peptidase 6)
- TNF (tumor necrosis factor)

Disease: Demyelinating disease of central nervous system
UMLS: C0011302
